Organism: Rattus norvegicus
Source: Gene Ontology annotations
Aspect: molecular function
Evidence codes: IBA biological aspect of ancestor; IEA electronic annotation; ISO sequence orthology

Genes annotated directly (1):
- Dmpk (DM1 protein kinase): enables, IEA; ISO

Genes annotated directly: enables, IBA (4):
- Ppp1r12a (protein phosphatase 1, regulatory subunit 12A)
- Ppp1r12b (protein phosphatase 1, regulatory subunit 12B)
- Ppp1r12c (protein phosphatase 1, regulatory subunit 12C)
- Ppp1r16b (protein phosphatase 1, regulatory subunit 16B)

GO term: myosin phosphatase regulator activity
Binds to and modulates of the activity of myosin phosphatase.
Identifier: GO:0017020
Parent terms: is a protein phosphatase regulator activity
